# Leukocytes, Prostate

Organism: Homo sapiens
Source: singleCellBase
Tissue: Prostate

Markers, PMID 31094703 (1):
PTPRC

Papers: Genomic analysis of benign prostatic hyperplasia implicates cellular re-landscaping in disease pathogenesis
